Gene set: Cer(d18:1/22:1(13Z))
Species: Homo sapiens
Database: Harmonizome dataset HMDB Metabolites of Enzymes
Link: http://www.hmdb.ca/metabolites/HMDB11775
Set type: metabolite
Association: protein-metabolite associations by manual literature curation
Measurement: association by literature curation

Genes (64):
- ABCA7 (ATP binding cassette subfamily A member 7)
- ACER1 (alkaline ceramidase 1)
- ACER2 (alkaline ceramidase 2)
- ASAH1 (N-acylsphingosine amidohydrolase 1)
- ASAH2 (N-acylsphingosine amidohydrolase 2)
- ASAH2B (N-acylsphingosine amidohydrolase 2B)
- B3GALT5 (beta-1,3-galactosyltransferase 5)
- B3GNT5 (UDP-GlcNAc:betaGal beta-1,3-N-acetylglucosaminyltransferase 5)
- CD1A (CD1a molecule)
- CD1B (CD1b molecule)
- CD1C (CD1c molecule)
- CD1D (CD1d molecule)
- CD1E (CD1e molecule)
- CERK (ceramide kinase)
- CERS1 (ceramide synthase 1)
- CERS5 (ceramide synthase 5)
- CERT1 (ceramide transporter 1)
- CPTP (ceramide-1-phosphate transfer protein)
- ENPP7 (ectonucleotide pyrophosphatase/phosphodiesterase 7)
- GALC (galactosylceramidase)
- GBA1 (glucosylceramidase beta 1)
- GBA2 (glucosylceramidase beta 2)
- GBGT1 (globoside alpha-1,3-N-acetylgalactosaminyltransferase 1 (FORS blood group))
- GLTP (glycolipid transfer protein)
- GLTPD2 (glycolipid transfer protein domain containing 2)
- GM2A (ganglioside GM2 activator)
- GPAA1 (glycosylphosphatidylinositol anchor attachment 1)
- KLRB1 (killer cell lectin like receptor B1)
- LBP (lipopolysaccharide binding protein)
- NPC2 (NPC intracellular cholesterol transporter 2)
- NSMAF (neutral sphingomyelinase activation associated factor)
- PIGA (phosphatidylinositol glycan anchor biosynthesis class A)
- PIGB (phosphatidylinositol glycan anchor biosynthesis class B)
- PIGC (phosphatidylinositol glycan anchor biosynthesis class C)
- PIGF (phosphatidylinositol glycan anchor biosynthesis class F)
- PIGG (phosphatidylinositol glycan anchor biosynthesis class G (EMM blood group))
- PIGH (phosphatidylinositol glycan anchor biosynthesis class H)
- PIGK (phosphatidylinositol glycan anchor biosynthesis class K)
- PIGL (phosphatidylinositol glycan anchor biosynthesis class L)
- PIGM (phosphatidylinositol glycan anchor biosynthesis class M)
- PIGN (phosphatidylinositol glycan anchor biosynthesis class N)
- PIGO (phosphatidylinositol glycan anchor biosynthesis class O)
- PIGP (phosphatidylinositol glycan anchor biosynthesis class P)
- PIGQ (phosphatidylinositol glycan anchor biosynthesis class Q)
- PIGS (phosphatidylinositol glycan anchor biosynthesis class S)
- PIGT (phosphatidylinositol glycan anchor biosynthesis class T)
- PIGU (phosphatidylinositol glycan anchor biosynthesis class U)
- PIGV (phosphatidylinositol glycan anchor biosynthesis class V)
- PIGW (phosphatidylinositol glycan anchor biosynthesis class W)
- PIGX (phosphatidylinositol glycan anchor biosynthesis class X)
- PIGY (phosphatidylinositol glycan anchor biosynthesis class Y)
- PIGZ (phosphatidylinositol glycan anchor biosynthesis class Z (Gwada blood group))
- PLEKHA8 (pleckstrin homology domain containing A8)
- PLEKHA8P1 (pleckstrin homology domain containing A8 pseudogene 1)
- SGMS1 (sphingomyelin synthase 1)
- SGMS2 (sphingomyelin synthase 2)
- SGPL1 (sphingosine-1-phosphate lyase 1)
- SMPD1 (sphingomyelin phosphodiesterase 1)
- SMPD2 (sphingomyelin phosphodiesterase 2)
- SMPD3 (sphingomyelin phosphodiesterase 3)
- SMPD4 (sphingomyelin phosphodiesterase 4)
- SPHK1 (sphingosine kinase 1)
- UGCG (UDP-glucose ceramide glucosyltransferase)
- UGT8 (UDP glycosyltransferase 8)
